Genes with Mutations Associated with Retinitis Pigmentosa
Homo sapiens, Enrichr library Elsevier Pathway Collection

Set type: genes taking part in a curated pathway
Resource: http://www.transgene.ru/disease-pathways/

Genes (57):
GUCA1B, IQCB1, SPATA7, CNGA1, RPE65, PDE6G, NR2E3, PRPF8, NPHP1, ROM1, RBP3, CERKL, RPGRIP1, CLN3, PRPF31, KLHL7, RP9, PDE6A, RLBP1, TOPORS, SEMA4A, RHO, CA4, ABCA4, CRX,
PRPF3, IMPG2, SAG, IDH3B, NRL, PROM1, NPHP3, BEST1, FAM161A, MERTK, OFD1, CYP4V2, RDH5, PRCD, GUCA1A, CRB1, EYS, RDH12, IMPDH1, SNRNP200, TULP1, RGR, RP2, FSCN2, CNGB1,
PRPH2, GUCY2D, PDE6B, RP1, ZNF513, LRAT, PCARE
